cerebral cortex radially oriented cell migration
Bos taurus, Gene Ontology annotations

The migration of cells in the developing cerebral cortex in which cells move from the ventricular and/or subventricular zone toward the surface of the brain.

Identifier: GO:0021799
Parent terms: is a cerebral cortex cell migration
Child terms with annotated genes: cerebral cortex radial glia-guided migration (8)
Aspect: biological process
Evidence codes: IEA electronic annotation

Genes annotated directly (3):
- CDK5R1 (cyclin dependent kinase 5 regulatory subunit 1): involved in, IEA
- DIXDC1 (DIX domain containing 1): involved in, IEA
- NDEL1 (nudE neurodevelopment protein 1 like 1): involved in, IEA

Further genes annotated to more specific terms (8):
MBOAT7, LAMB1, RELN, SRGAP2, RTN4, SUN2, ADGRG1, DAB2IP
